liminal part of the r10 alar plate
Mus musculus (genes given as human orthologs), Harmonizome dataset Allen Brain Atlas Adult Mouse Brain Tissue Gene Expression Profiles

Set type: tissue
Association: gene-tissue associations by differential expression of gene across tissues
Measurement: gene expression by in situ hybridization

High expression (641):
PAQR3, RARRES1, LZIC, LOC101928991, VPS41, FAIM, YWHAZ, CYB561A3, CTH, PINX1, HES2, CBY2, HOXC6, NKIRAS2, GYG1, USP5, CSNK1D, SLC5A1, C1orf53, SLC18A3, MYB, ENY2, MRPL19, AGBL1, TPRKB,
CPT1A, PMS2, A4GALT, ATP9B, MTOR, LY75, CYBC1, SLC4A8, HOXB6, SLC12A8, PLAA, F11, SYNC, TBC1D5, AZIN2, MIMS1, COQ3, NAA10, PCDHB2, CEP290, SRPRB, CENPP, KXD1, TAS2R4, ZNF24,
SKP2, HSPB1, TFRC, HDAC2, METRNL, DENR, GGN, FGF20, LAYN, LOC100132146, MRPL39, RNF20, TAS1R3, SCARB1, BBC3, DYNLT2B, IFT54, METTL26, CDC42BPB, PYGO2, ELAC2, ANKRD35, VDAC3, CYP26B1, MTBP,
VIT, CRLF2, VSX2, MTHFD2, HMGCLL1, ANXA2, SLX4, SPDL1, IRF9, ADGRF1, GMFB, GABRA2, ZNF511, BRDT, STAT3, CD46, COPS5, LGALS1, DEPDC7, HYPK, PBRM1, NLRP3, CDC5L, STIL, TRIM16,
GLT1D1, COLGALT2, EIF5, CAPN3, DDX49, ASB11, ZNF502, TMEM43, CCDC178, PTF1A, MPP1, ACLY, NOX3, KRT32, F7, SZT2, ATP2C2, IRAK4, CALCB, KCNIP1, AAAS, DENND3, MYOM2, IHO1, CDKN2D,
MAP4K5, SLC12A7, DHDDS, TUBB1, TOR1AIP1, MOS, ILRUN, UBXN11, KCNJ14, ITGB1, NUDT15, B4GALNT3, ZBTB35, PKNOX1, UBXN7, HLX, C5AR1, CRADD, GALNT15, LRRC34, PTPRT, CNDP1, SLC5A7, PRUNE2, POGLUT1,
BCL7B, ZNF438, CDCA4, TAT, CCDC47, PPEF1, SPRR1A, UROS, PTPN18, CFAP157, CXCL3, MSN, KLC2, IL17F, E2F6, TAF13, ASB6, CDKN2B, RGS19, ACSL5, PFKFB3, MGAT4A, C2CD2, PHKG1, BRICD5,
SLCO6A1, PAM16, FEZ1, ITPR3, PCSK7, GATA2, DENND5A, YWHAH, GPX5, UTS2B, FOXI1, UIMC1, SEMA4C, UTP14A, DDIT4, EFNA3, BMPR1B, IL15RA, FKTN, GATAD1, HMGA1, DNAJB7, RERE, HSPB6, TGM4,
XKR9, UNC93A, GFUS, AAMDC, ASPN, FBXO42, LRRC8E, PPIP5K2, HSCB, SERPINA3, NRF1, PLK1, MPZ, TSC22D4, NME2, LRIF1, OSTC, CRISPLD2, PRSS56, BMPER, ESF1, CLHC1, TMEM114, NFAM1, SH2D4A,
ZFX, RARA, KARS1, KRT35, WASHC1, HOXA3, CAMSAP3, SPATC1L, TAPBP, TRAPPC3, CEP57, ADAMTSL2, KLC4, WDR89, CLYBL, PPP2R5E, TYR, HS1BP3, ATG4B, BEAN1, ERAS, FECH, LEPROTL1, TCEANC2, PPIL1,
DOK4, AIF1, ABCC2, KLHDC2, WNT1, FIMP1, GPATCH2L, KDM5D, EIF1B, PCMTD1, FOXD3, PGD, LGALS8, TTLL6, DNAI3, ZNF251, HARS1, ADCY10, MED18, FAM170B, FAM168B, AIFM2, MMAA, MAGEA11, TRAF3,
FBXO27, C10orf88, CDS2, SACK1E, NDRG2, LETMD1, PHOX2B, OSGEPL1, LCN10, PRLHR, SH2D1B, TMT1A, SLC6A15, COPS3, PIGT, SNAP91, FUT4, PIRT, HDGF, PRRX2, SNURF, SLC35A5, IL21, OTOG, PEX11B,
SNPH, CAPNS1, MMP27, RHOV, BTBD1, HADHA, SLC38A2, IFT46, MAP4K4, WEE2, CENPI, LRRIQ4, CMPK2, WNT2B, DTNBP1, DENND2C, RASEF, NFE2L2, SIGLEC9, HAO1, AQP9, G0S2, CCDC13, BRD8, RPS19BP1,
APLNR, AARS1, VSNL1, DRC7, RPS28, DOP1B, MLXIPL, IDH1, RND1, KBTBD3, CNR2, STK38L, PDLIM2, MAP2K2, DFFA, CIAO1, SMIM1, PDCD11, AHNAK2, CFAP298, ATG14, IZUMO1R, SMIM20, TMC4, COP1,
GPSM3, OARD1, LRP2, ABCC8, LMX1A, EIF3D, ADRM1, TXNRD3, WDR81, CTSW, ING1, MGME1, CBY3, DBH, AXDND1, LMF1, PRSS21, MCAM, RTL8C, LIFR, PIKFYVE, MPP4, PPP2R1B, NUCB1, MARCHF8,
PAK2, GGA2, TCF19, IDUA, OLFM4, GAS1, VEGFB, UNCX, MIDEAS, ZC3HAV1L, TBX10, PPIA, IMPDH1, SMIM23, SUSD2, SLC22A15, SULT4A1, TBX6, CA8, INA, HOXA2, E4F1, NFIA, UBFD1, FNDC4,
TNFSF14, SYN3, NANOS3, ATP1B4, SEMA3D, AANAT, ARHGEF1, SNX32, NOD2, DRC10, FAM170A, ETV3, STAT1, BRAT1, GLYR1, CEP120, APC2, LSP1, ANKRD60, AKNA, PLA2G2D, METTL24, NEK7, METTL14, LRRC14,
RIN2, STMN3, TULP4, AGTPBP1, SLC6A16, ZNF648, IL20RA, ADAMTS20, HAUS1, SGO2, TRAPPC2L, KLHL24, BPIFA3, CPLANE2, NUDT18, GDI2, PGF, RET, PPHLN1, SCNN1G, AFF3, RPAP1, OR11A1, HELT, CENPL,
PLK3, LEPROT, CCDC185, PAQR9, HIKESHI, ATP6V0B, PTAFR, HDHD3, PFN1, COPA, DPYSL3, DHRS13, MRPS6, CDK5RAP1, MED8, VARS2, CRPPA, AK3, MLANA, ZNRD2, PKD1L3, NCOA4, H1-8, CARD19, BPNT2,
JAG2, GPER1, MOB4, SMARCA2, ARMCX5, TAAR2, PSIP1, PRDX6, TTC39A, PROS1, FBRS, ASAH2, GPR155, OPHN1, RBM3, BCAS2, DIPK1A, WNT10B, TCFL5, MOSPD3, SLC16A4, SURF1, H3C8, CASP8AP2, CEP164,
BMAL2, VRTN, TFEC, SEC61G, MCTS1, CNTRL, MSH6, SFMBT2, HOXB5, PDGFA, MTDH, CNIH1, DMWD, MATCAP2, LHX4, CLTA, NFATC2IP, PAPOLA, NR1I3, TMEM62, CREB3L1, RCL1, DHX29, SLC38A12, NCCRP1,
NAT10, PLBD2, PTTG1IP, CDA, TYK2, HIF1AN, PNPLA6, ANKRD33, PSMC6, TBX15, FOLR2, IKZF1, PANK4, NSDHL, IKBKB, RGSL1, USP31, TSHB, LGALS9B, SYNRG, ALDH1L1, TSPYL5, PCYT1A, BMP5, PRELID3A,
USP51, ABCA7, LRRC8C, PSMA6, SOD1, UBE4B, SLC27A4, ZNF358, LMAN2, TBC1D9B, ANKRD55, RPL13A, LSM14B, BACH2, CYB5R1, IDO1, PDPN, GAL, NPDC1, TFAP2A, MAT1A, VSIG10L, NDUFAF1, HOXB4, RAB7B,
PAK4, NMU, TGFB1I1, CLCN5, NUTF2, CR1L, PRSS42P, PDGFD, TIPRL, GTF2H4, STPG3, APOL6, FRS3, SNX19, SLC2A6, CCKAR, IFT70A, UBXN10, CSNK1G3, ETV6, HOXC4, OPTN, WDR31, MC4R, UBASH3A,
CFAP69, MDGA1, HECTD2, RPL7A, PTPN9, FNDC11, TMEM216, CFAP221, DTNA, MVD, SLC10A4, SPATA20, KBTBD11, MRTO4, SCAND1, SIT1, SPATA7, FAM217A, GREB1L, ETNK1, WNT16, DTD1, GPRIN2, SLC7A13, PSMD13,
PALB2, VPS37B, GLB1L3, NDUFS1, TMEM230, WNT8B, NPVF, TNS2, DNAI7, ALOX12, LRRN4, PFN2, MFSD6, ZMPSTE24, GJA8, CAPN5

Low expression (586):
JPH2, SETX, NADSYN1, NDUFAF3, TYROBP, CA13, DDB2, TMEM164, C7, SLC6A3, NHLH2, ZFAND6, DCAF13, MESP1, UBE2H, RNASE1, ALDH3A2, MAP3K10, GUCY2F, MMADHC, MAU2, SDHC, PPIL4, APIP, CLTRN,
LY86, SMARCD1, MTARC1, NOL4L, MAP4K1, CLDN19, CBX7, ZNF644, CRIP3, MAF1, SH3RF2, SUZ12, SLC66A2, VCF1, SMAP1, RPL22, COMMD3, LRP6, SLC26A11, FKBP1A, C2CD4C, MLYCD, KBTBD7, ARHGEF5, NME7,
EXT2, TRIM6, CTSA, INHA, ZC3H10, IQCC, ARMCX3, CTSC, SACK1C, TEX38, MFAP5, FAM20B, SPRED1, TTC23L, TOGARAM2, ACAD10, GEMIN6, FOXP4, ACAD8, MIS12, SUSD1, CCNJ, SYS1, LEMD2, PTPRN2,
TRIM17, TRIM55, NAGPA, MATN4, DOLPP1, SH3D19, MACROH2A1, PRKRIP1, PPP6R1, SOX18, MTA1, BBS9, SYDE2, MATCAP1, KRT5, GAPVD1, EFHB, EPB41L2, AWAT2, SH3BP2, NPEPPS, KRT82, RAC1, MYL6B, CYBB,
SULF2, PSMD14, BTBD6, PLPP5, KCND3, SMAD3, LRP1, TAGAP, AP3M2, SPAM1, CMKLR2, GRIN2C, TRAM1, MCRIP1, MAPK4, ST6GAL2, CHD3, CASR, SPMAP1, AGXT, RAD9B, PXDN, TMEM247, H2BC17, MB21D2,
PRR15, MFGE8, ADIPOQ, NUDT16L1, CABP5, SPATS2, RRP7A, NUDC, LRRC38, BPIFB4, GCA, ING2, CPXM2, HAUS5, MRPS16, MEGF6, CDC42SE1, IVNS1ABP, KDM3A, OIT3, CALHM2, ITPRIPL2, PKM, DHRS7B, GPX8,
PRR12, CREG1, CNOT6L, R3HDM2, TAFA3, NUDT3, LBH, RDH5, PPP4R4, UBP1, FLCN, LPO, ARFGAP1, USP4, ARMCX2, PTPDC1, ATP6V0D1, TMEM132A, PARP12, PCDHGB3, CTSF, TM4SF5, CXCL12, TNFRSF17, SUN1,
AMMECR1L, TACC3, FAM220A, PIANP, PLCL2, WIPF1, FAM180A, HNRNPK, SERPINA1, SOX9, LNX2, TP53RK, EPHA5, ST18, TMEM245, BRK1, FUCA1, LAMC2, B3GAT1, HCFC2, GNL2, TM9SF3, DEPDC1B, FBLIM1, PDZRN4,
SACK1G, DHX32, DSN1, MMP10, TRPT1, PMM2, SLC25A19, MFAP3, MAPK7, DGKZ, MCUR1, AMZ2, SRRT, REL, CORO1B, PYGO1, PRF1, CGAS, RNF141, TUBGCP5, STAT6, TBC1D8, ASPH, APBA3, HNRNPLL,
TAOK1, ALKBH4, RIN1, CHAC2, LTAP1, CFAP97, APOH, SLC38A5, ATP6V1F, CDCA3, EFCAB5, INTS4, DNAJC4, NUCKS1, GRK6, ZFPM2, SSC5D, SNX30, MCMDC2, TBCK, RHOT2, NUP214, ATF7IP2, CPOX, OLFML3,
ARFGAP3, VPS26A, SAYSD1, MAT2B, GABRA1, CD69, MIF4GD, UNKL, PCDHGA6, CHRAC1, ELFN2, REEP2, MTMR1, SPCS1, MED27, CES3, WNT3A, OR9Q1, DNAJC5B, OR4D6, KLF15, EDN2, CHPF2, RPS3, C15orf40,
CHAF1A, ALCAM, SFI1, MALSU1, CCDC125, CEP112, ETF1, SAXO5, CD63, RCBTB1, FBXL14, CDC23, GLB1L2, METTL16, TSNAX, POLDIP3, PCNX1, LPXN, RHPN1, KCNC1, ZNF717, IGFBP4, UBL7, LACTB2, PDE4DIP,
SLC35G6, CENPM, AEBP1, ERLEC1, EBP, AHR, RIC1, UBN1, COQ8A, CNNM1, H4C16, PLA2G4F, NDEL1, LOXL3, TCP11L2, LHPP, GLT6D1, NONO, EXOC3, USP2, ANK3, TRIM44, NAB1, GAMT, BLK,
TRIM7, SNRNP70, ZNF236, IL1RAP, ZBTB43, SH2B1, FAM110A, NINL, CPS1, APOB, NAGLU, EDC4, SLC25A23, UBE2I, DNAJC10, CLP1, RBM12B, WHR1, ZDHHC14, ZNF14, ARCN1, THYN1, TCOF1, RNFT1, MTFR1L,
API5, CDK2AP2, PANK1, ATF7IP, TMEM167B, EHHADH, RASSF10, GAS7, MXD4, TDRD5, ARG2, ODAM, ZNF169, UBE2D3, KRIT1, TTC5, GSK3B, HAAO, ALAS1, PPA2, SIMC1, LRRC3B, PPP6R2, SLC25A42, ANKRD40,
ENOX1, MGAT4C, WDR26, TMC5, KCTD12, RAP2A, LYPD5, AKAP1, PM20D1, EEF1G, CNOT7, MYO5C, SETD3, KLF2, STAMBP, ZNF280D, ZNF250, RPE, KCNIP3, TNFSF4, METTL9, SPATA2, EBI3, SENP6, LOC100506944,
CEMIP, ATP5PD, VMAC, DVL1, PDZD11, CILK1, ARID4A, COCH, SLC1A5, KMT5B, ATAD1, CKAP5, ZNF606, TAB3, VPS45, SNRNP200, CDK17, PHF5A, AEBP2, ALG8, RPL13, TMEM222, DARS2, LDB2, NREP,
DDX41, ZNF436, GATD1, CDK12, PRP4K, OR4K2, AGFG1, VAMP7, CCDC89, COTL1, LOC100129520, BMP8A, SYT5, C1QTNF7, RNF180, TSACC, GRK4, SNAI1, MAST3, F3, GBP4, SCYL2, CCNG2, MRPS31, DYNLRB2,
OSBPL2, PIK3IP1, ZEB1, BRIP1, PEX7, GFOD1, HSF1, MDFI, GAST, TMEM108, FRY, TEX13A, GATA5, SNX2, LRRC1, CFAP44, INO80, SLC27A3, WDR36, BCL7A, BTNL2, CNOT10, CA5A, MYNN, EXOSC10,
TRIM42, RBPMS, RPRM, BORCS7, CNKSR3, BAIAP2, KRT8, SDS, FGA, IQUB, NME6, STXBP4, POLR2D, ADAMTSL1, ELAPOR1, LARGE2, VPS9D1, COBLL1, FOXO3, ZNF551, NIPAL2, ABCA8, MADD, ASGR2, HSBP1,
BOD1, EMC3, TMCO6, SETD2, PDX1, ZYG11A, RBM45, ZNF287, LRRC24, MRPS34, UBR3, TMEM119, SLC75A1, EMX2, PLEKHA4, UPB1, UBE2T, PEX3, POFUT3, RAPGEF5, DDX24, PSMB4, EIF4E3, HGFAC, EPHA10,
CDK5R2, DMAC1, NOP2, TAF3, MTIF2, RSPH14, SMAP2, LPL, FGD5, MRPL16, FMO1, RASL11A, RARG, KDM5B, PCCA, CIRBP, RFX1, RGS7BP, OAF, CLIC1, SYBU, MED29, CXXC4, WDR37, BZW1,
SLC35E1, CLDN17, SPECC1, COMMD7, MCCC2, ZHX2, HACL2, FANCC, RNASE11, OVGP1, CTDSPL2, TMEM106B, VSIG4, PCED1B, TMEFF2, CD9, FGF7, ISCA1, CCN5, RELCH, RIPK3, EIF2B1, UQCC2, EPS8L2, ATP6V1G2,
GRK1, FERMT2, RBM10, PTK2, MRPL43, CD300E, RAB5A, SLC39A10, TFCP2L1, YPEL2, NCOA3
